regulation of wound healing (GO:0061041)
Drosophila melanogaster, FlyEnrichr library GO Biological Process 2018

Set type: genes annotated to a Gene Ontology biological process

Genes (13):
- Cad96Ca (Cadherin 96Ca)
- Cdc42 (Cell division cycle 42)
- dia (diaphanous)
- Egfr (Epidermal growth factor receptor)
- grh (grainy head)
- holn1 (hole-in-one)
- Mtl (Mig-2-like)
- Pkn (Protein kinase N)
- Rac1 (Rac1)
- Rac2 (Rac2)
- Rho1 (Rho1)
- rl (rolled)
- Rok (Rho kinase)
